GO term: deubiquitinase activity
Species: Candida albicans SC5314
Database: Gene Ontology annotations
Description: An isopeptidase activity that cleaves ubiquitin from a target protein to which it is conjugated.
Identifier: GO:0101005
Synonyms: ubiquitinyl hydrolase activity
Parent terms: is a ubiquitin-like protein peptidase activity
Child terms with annotated genes: cysteine-type deubiquitinase activity (13); K63-linked deubiquitinase activity (1); metal-dependent deubiquitinase activity (4); histone deubiquitinase activity (1); K48-linked deubiquitinase activity (1)
Aspect: molecular function
Evidence codes: IEA electronic annotation

Genes annotated directly (1):
- CAALFM_C210050WA (ubiquitin-specific protease): enables, IEA

Further genes annotated to more specific terms (15):
- CAALFM_C102040CA (putative ubiquitin-specific protease)
- CAALFM_C102440CA (ubiquitin-specific protease)
- CAALFM_C106390WA (ubiquitin-specific protease)
- CAALFM_C114470WA (mRNA splicing protein)
- CAALFM_C208620WA (uncharacterized protein)
- CAALFM_C501110WA (uncharacterized protein)
- CAALFM_C502660CA (uncharacterized protein)
- CAALFM_CR05980WA (ubiquitin-specific protease)
- DOT4 (ubiquitin-specific protease)
- RPN11
- UBP1 (ubiquitin-specific protease)
- UBP13 (ubiquitin-specific protease)
- UBP6 (ubiquitin-specific protease)
- UBP8
- YUH2 (Yuh2p)
